# periventricular stratum of r3Co

Organism: Mus musculus (genes given as human orthologs)
Source: Harmonizome dataset Allen Brain Atlas Adult Mouse Brain Tissue Gene Expression Profiles
Set type: tissue
Association: gene-tissue associations by differential expression of gene across tissues
Measurement: gene expression by in situ hybridization

High expression (1112):
ATAD2B, ING3, NUP210, CHGB, SYNRG, GLDN, ANAPC11, OCLN, SPATC1, NAALAD2, TMEM98, IGFBP7, ARHGEF19, DENND10, IGFBP2, POU2F3, TSEN54, SLC36A3, SLC25A19, ADGRG4, OOEP, CTNNA1, LSMEM1, DELE1, TXLNA,
PGGT1B, DTX2, WDSUB1, OSGIN1, SGMS2, F13A1, OCA2, P4HA2, ADCK2, CD28, LAPTM4A, ZUP1, CYP4F12, FADS3, MEX3A, PCGF1, MS4A3, TRPT1, MAD2L2, RASGRP4, C1QTNF5, BOLA3, NOL12, VEGFA, WDR86,
ADGRA2, CDH3, INCENP, C5orf52, RBM47, TSPAN33, LPXN, CLDN1, SMC1B, TPT1, XCL1, CDYL, PBXIP1, C15orf61, NPC2, ZNHIT6, TCN2, ZFP36L1, ICOS, KCNE2, C1orf115, ADAM2, STXBP3, C16orf90, PLAG1,
RNF207, ELMO3, POLD4, COX6B2, CXCR5, ESAM, SSH2, FZD4, RBP1, CHCT1, C1RL, DHDH, CROT, CUL5, MREG, TRPM3, PRELP, SMC6, CCDC117, SLC46A1, ARMH3, LPP, STK32B, YAE1, ABCA4,
ALKBH5, LRRC8A, PIEZO2, OR51B6, CD164, MR1, RDH5, ATP6V0A2, CCR5, CLDN2, LIM2, RFX2, TAS2R40, ENTPD2, SAXO2, NFYA, SLC25A20, CLEC12B, BZW2, NAAA, MUC6, MPPED2, PCF11, CNOT9, TMEM232,
DMC1, TAS2R14, ZDHHC5, MED12, SLC29A4, TAX1BP1, FBXW8, SSC4D, CYSRT1, COL4A6, SOS1, CA7, GGH, FAM234A, EDAR, XKR8, ECRG4, SYCE3, NOTCH2, CFAP206, TMEM26, CFAP263, RIBC2, KCNK18, ENPP2,
TRPV4, SYPL1, JMJD8, NRM, SIRT5, ANKS1A, TAS2R39, NPHP4, CD82, EZR, ESRP1, ADGRA3, FKBP7, HEMK1, TMEM120A, FMN1, AP5B1, TMEM154, CIMIP5, AQP5, CHST14, LPAR4, CAPRIN1, ZCCHC4, ANXA9,
ETFRF1, MORC1, SCYL1, SLC16A2, BORA, CCPG1, ECM2, GPR119, MYO7A, F11R, PSMD10, NDP, F5, OTUD6B, SOX13, C2orf42, ZCCHC8, SLC12A2, BMP6, C8B, BICC1, RTEL1, DMRT3, ACTR5, PRXL2C,
ZNF175, CARD9, GGACT, DAZ2, UNC13D, GOLGA1, TAX1BP3, EPHX1, ADGRF2P, SLC24A5, ZNF354C, EPN3, CTSC, TBC1D7, ADGRF3, SH3BP1, CCR6, TMEM69, TPCN1, SMPDL3A, NAF1, HEPH, DHX29, KLC3, SLC26A6,
NAGPA, MDGA1, MAGEB1, GLIPR1L2, LRRC10B, DGKK, PABIR1, SFI1, CYP20A1, UBE2D2, PRXL2A, MELTF, TRIM3, MMP14, STRA6, SH2D4B, GNAT3, WFDC2, NAT2, SLC25A31, KAZALD1, C1orf21, ACE, MGMT, MIDEAS,
TMEM39B, BFSP2, LCP1, ZNF317, BPHL, LDAF1, PGPEP1, EHD4, MYOM2, LRFN4, SORBS3, COX4I2, GPN2, ARHGEF12, CCL13, CAB39L, PLPPR1, NPR3, CAT, TEX13A, KIRREL1, DQX1, YAP1, RASSF9, KCNK7,
IL1A, MTHFD1L, COX7A1, CNN3, EMX2, ARMH1, ST7, ATOX1, MAFB, SOSTDC1, TEK, RAI2, CCDC63, TMEM95, PHLDB1, SOAT1, ID3, MORC2, TMEM205, PEX10, APEX2, RBM15B, FANCM, COL8A2, ELOA,
EIF2AK1, FADS1, COL8A1, BAX, TMEM120B, LIF, CYB561, MCRS1, GRXCR2, IFNK, MIF4GD, POMC, DHRS7, MYADM, ZNF780A, XCR1, PLA2G2F, APOM, RANBP10, ZNF717, PRLR, SDF2L1, C8orf82, FOXJ1, SIL1,
NIBAN2, ASPRV1, TK1, MRC2, COL9A3, TDRD9, BRD2, CGNL1, AMOTL2, SLC35G1, CFAP91, STEAP1, OLIG2, JHY, ZNF474, EEF1AKMT2, LPAR2, BUB1, CLEC16A, CEP295NL, BAMBI, SKA1, INHBB, TNFRSF17, TTR,
RHOT2, FOLR1, GNG5, ANGPT2, TUBE1, MRPS21, GAS6, CYSLTR1, LCORL, SCNN1B, FKBP14, ACTR6, COL27A1, SLC16A9, EPAS1, ERLIN2, SLC39A12, MATN3, CCNI, CKM, A4GNT, FXYD1, DMGDH, ALS2CL, ARHGAP33,
BCAM, EIF2A, BDKRB1, NCAPD2, C6orf136, MOXD1, PCOLCE, DNAJC15, ITPK1, TOR3A, WDR36, PRR15, CCDC54, KRT18, HSPA5, RPGRIP1, CKAP2, REX1BD, RABEP2, RTL4, HSD17B12, LRRC1, STON1, VWA5B1, DVL3,
AADACL4, NOL8, ST6GALNAC2, PAG1, NID2, SVEP1, ATP1B2, CASS4, FAF1, PARD3, RBMX, CST9L, MAPK4, LRP2BP, SLC25A30, LMX1B, MYH14, TBC1D22B, DRC7, PDX1, HIGD1B, HPGD, TBC1D1, TNS3, RASA4,
INPP5B, CDT1, IL6, ITGB8, TBC1D9, DAB2IP, COG7, DCTD, NMNAT2, COMMD7, SERPINH1, KCTD14, SLC6A17, ABCB8, EIF2AK2, LIAT1, FZD9, C5AR1, ESM1, RNFT1, MFRP, SPARC, TMEM234, FKBP9, TMEM100,
VARS2, TMEM72, ACY3, CCDC126, ZNF217, CWC22, SNAPC4, TRIR, SPRYD4, TMC5, OTX2, ZBTB7A, ACSM2A, NUDT9, VCAM1, GATA4, CUL2, TRPC7, HES2, SLC22A14, NRXN1, ATP11A, RNF126, CLIC6, LRRC39,
PSORS1C2, CNTFR, POLE2, PLA2G10, RNASET2, TMEM91, TEAD1, VGLL3, CRB2, SOD3, F2RL3, SCUBE3, NCKAP5, NEDD1, LPCAT2, CPNE3, SLC9A5, FBXL9P, IFNE, CFAP53, PSAP, SPRY1, OR52D1, USP28, SF3A1,
XYLB, ZNF174, CKB, TRMT9B, S1PR3, EMB, R3HCC1L, NAALADL1, CCDC85A, ISY1-RAB43, MXRA8, SPRR3, GSX1, SSPOP, CFAP65, CCDC157, FOXC1, STAP2, WHRN, ZHX2, CD79A, RADIL, BLNK, SERPINB9, PCK1,
RPAP2, FGD2, FBN1, GJA8, FBLN5, MAPKAPK2, ACAA2, GID8, MCUR1, LOC100652824, UBXN7, ODAD1, ZC3H4, CEP70, TBXAS1, SIK2, MTUS1, IBA57, ATP7A, TREML2, SLC4A5, NEMP1, XPO4, MPP7, PHLDB2,
SPG11, CDC40, CNOT1, ACAD8, CCR3, TEDC2, ANKRD40, IL2RB, RBM38, SLC19A1, AIFM3, DUSP13B, TBC1D2B, LRRK1, DAAM2, DRC5, FAM120A, ITGA6, WLS, ASIC1, NPAT, SLC13A4, NCR1, GSTM5, OR6K2,
SEMA3B, PHACTR2, CDH17, USP35, SYNE2, KLRB1, HIGD2A, HNRNPA2B1, CCL20, TAS2R41, SUSD6, LRRC32, PICALM, EDARADD, MGAT3, CTSV, SLCO4A1, TSPAN9, S100A8, ACACB, PCNX4, GRIN2C, SUV39H2, VSIG10, VEGFC,
CEMIP, PSMD12, BNC1, CCDC171, KL, HEY2, IL22RA1, TMEM177, PAICS, GPRC5C, CD200R1L, FUNDC2, PLBD1, FOXP3, CENPU, CYTL1, DCST1, ZNF488, ENPEP, ETV2, STEAP4, XKR5, ARL11, METTL23, ANXA5,
CD74, PPM1B, TIMP3, FCER1A, GFM2, MSANTD4, C9orf78, STYK1, LRRC26, CTBS, ALOX5AP, AAR2, HIF3A, ZP1, ZNF691, FABP2, TP53INP2, NSUN5, FKBP5, LEMD2, MMS19, HSF2, PLA2G7, ID1, UBE2F,
NFE2, RNH1, CNPY1, H1-2, HOXA9, SHROOM4, KCNJ10, RGS1, ARL3, IL6ST, ITGB2, DYNLRB2, SYVN1, EPX, TAF4B, GPR45, TSSK3, ACER2, ERCC6L, DDX60, DNAJC19, PHF23, GCM1, EDF1, STARD13,
KYNU, ARRB1, ASB2, F2, ZNF627, PDIA4, KDM6A, CD226, TAF6, USP2, SLC7A10, UBE2A, LKAAEAR1, POMGNT1, DUSP29, SDF2, ZNF638, MRPL17, PPP2R1B, ACOX2, ESPNL, ADORA2B, CRTAP, HIC1, TRAF2,
TTLL3, ELOVL5, BRD10, HOMER3, KRT4, ETNK2, MYBBP1A, TOB1, SLC37A2, ASTN2, NTN4, SRGAP2, C5orf15, P2RY13, SLC22A8, FGF6, LRP5, ANKIB1, NREP, SPATS2, TRNAU1AP, S100A1, ANKAR, ZNF605, ERBB3,
NELL1, GEN1, MRGPRX3, SLC5A6, TIFA, PHF3, UNC13C, LGMN, CFAP57, TNK1, NOBOX, MTHFR, TRIML1, IGF2BP2, KY, OR51T1, HIPK1, TNFSF12, COBLL1, NABP2, BCAT2, PAFAH2, SUCLG2, MZB1, MRPL13,
CFAP54, LGALS3, PTAFR, TCAIM, TTC24, FAAP20, DUSP5, GOLIM4, C12orf60, SDR9C7, LEPR, TNR, COLEC12, RPL18A, GRID2, ALDH7A1, NPL, MLLT1, FRMPD1, JPT2, ERBIN, SOWAHB, CYP2F1, SLC39A13, C11orf97,
CHD7, TMEM174, FAM78A, HOXB9, GCKR, UQCR11, SH2B1, CXorf65, MORC4, PATL1, SLAIN2, PPP1R1B, RIMKLA, VASN, CLCA1, HP, ETS1, ADAMTSL5, BMPR1A, ZC3H12B, TOR1AIP1, EFS, DPF3, OTUD7B, TERT,
ZNF473, SNAI1, ACKR5, MMP24, SPATA18, OR1N2, VWA3A, GSX2, GXYLT1, ADRB2, MANSC4, ATP2A3, DIPK1C, CDC42BPA, TMC8, NRROS, TP53BP2, RNASE6, PLSCR4, KIF1C, WDR76, PROSER1, ITGB5, NRTN, DDAH2,
BCAR3, ZSWIM7, DYNC2LI1, LRRC14, SYNDIG1, CBX4, ABHD3, MOK, TNFRSF1A, SPMIP8, SLC22A4, KRT6B, CNNM3, TSPAN8, HMGCS2, CYYR1, CFAP298, FADS6, ADAMTS12, CFAP126, NFIC, GNPDA1, FOXR2, IQSEC3, KANSL3,
DRC9, AZGP1, ALDH2, ZBTB46, BRPF1, FAM117A, THYN1, RPTN, ST3GAL2, ZNF687, NUDT21, CNKSR3, RHBDF2, COL4A4, CDKN3, REC8, PDZRN4, PIPOX, LOC100507656, CHST4, SREBF1, KLF2, RPS6KA1, CEP76, SPINT2,
SMC3, WFIKKN2, NRARP, TNS4, CEP128, CENPH, IGLON5, PRKCD, NWD1, HDAC1, COL4A5, CCDC14, CLEC6A, STK17B, FOXH1, EFEMP2, CDH15, GYS1, RGSL1, DHX34, ASCC2, NBR1, FBXL13, TREH, GPR150,
FAM219B, CHDH, TCIM, DPCD, AQP4, DLX5, ZKSCAN3, SYNE1, SLC26A2, BCL6, NEUROD1, OTOG, PSD2, ITPRIPL2, CPED1, CHRNA9, TMEM108, SAP130, NQO2, CFAP96, POLR3E, SLC7A8, CASQ2, ACKR4, RAPGEF3,
VAT1L, ALS2, FAM107A, GNG13, PTPRB, SFXN5, LURAP1, PRPS2, SIRT3, SLC25A16, CCR1, BRF1, IZUMO1, SLC16A11, IL11RA, LYRM9, OR51S1, THSD7A, IL25, RAD23A, ZIC1, AOX1, BAHCC1, SLC12A4, AQP1,
PPP1R13B, ZBTB26, NUP42, PHPT1, MAX, HSPA12B, TAS1R2, JMJD6, ODAD4, TMEM186, ADAM21, TTC21A, TRPC4AP, ATL3, VAX2, ATP5MG, ENG, NLE1, AXL, MYBPC1, PRR32, ITPRIPL1, MYCT1, SLC31A1, PLA2G2D,
ELK3, ELF2, MMUT, BLVRB, HMCES, ABCA8, FOXD3, OXSM, RMND1, POU2F1, EFEMP1, FILIP1L, FADS2, PCDHGA8, BBOF1, HPS4, WDR54, MESP2, DBI, DNAH7, TAF1C, COX11, PPFIBP2, SLC6A20, AK3,
SPATA3, NINJ1, CHN2, MYOF, CCDC60, UBXN10, DCUN1D1, OR52J3, IL13, C19orf67, LRRC59, GM2A, NOL10, IL16, FMO4, ETV1, SGK1, PPP1R10, TAS2R46, LCOR, FGD4, CDK5RAP2, PDLIM4, C14orf93, TMC7,
MPP3, DOK3, BNIP5, KCNC1, DNM3, ZNF521, TRMT5, SPMIP10, CBLN1, ITGA1, CSRNP2, MMP2, CRYZ, ARAP1, CD177, PTAR1, CACFD1, CMIP, ACADVL, TRAM1, ANAPC13, CADM3, ZFYVE19, PLCB3, DVL2,
LYSMD3, ATP6V1G3, TP63, PPARG, SFTPA1, ZDHHC23, NNMT, PYCR3, POLR1B, TTLL5, ADGRE1, KCNE4, PSPC1, PAX9, SLC35D1, FURIN, MICALL1, PCBD2, HIPK3, CD9, GEMIN6, LY6G6C, GLTP, SASH1, TCF23,
RBM8A, MS4A1, ECH1, KIRREL3, SON, ELOVL7, MALT1, YIPF6, CORO2B, PRRG3, HOGA1, LIFR, KYAT3, TAS2R1, CDKN1A, DNM1, RYR1, KLHDC7A, GALNT11, TTC28, NXNL1, SCX, CPXCR1, LTF, PALS1,
WWC2, ZNF12, LRAT, RSPH6A, F9, MYOD1, ZNF219, GUCD1, NEU1, PITPNM1, OSM, RAB19

Low expression (489):
GJB3, NXPH2, CASP6, SPMAP2, SH3YL1, ZNF286A, DCC, GNG4, FOXA1, RBBP9, EFCC1, ENTPD8, FGF23, PTPN1, MS4A8, RHBDL2, DLX6, FCRL5, VEZF1, DCX, SACK1B, GPR55, LIX1, SLC25A29, GPER1,
SNCAIP, VIP, ALDH3B1, CDK15, HELT, LYPD8, NFKB2, NPY, CHAC1, SEMA3C, HJV, SPACA7, TXNDC17, UBE2G2, SOX12, OR51I2, TMEM79, LRRC19, ADAMTS13, ADAMTS9, MTX2, POLA1, ALX3, PLAUR, MYH13,
RGS9, EPHA7, PCDHA11, EDN2, PNOC, CNN2, HPF1, CEP68, ORMDL1, UTS2B, CYB561D1, ZFP1, CWH43, ZNF407, PKD1L1, ADGRF1, EFNA4, NGB, SEC61B, PLIN2, NHLH1, BRD9, LRRC10, GNB1L, CHFR,
CEMIP2, PILRA, CLSPN, PARVB, PCDHA5, IL1RN, LAMA4, CACNA1B, LRRC63, HOXC8, SENP7, SACK1F, GPR83, NOD1, DICER1, GDPD3, CIDEA, KISS1, PCDH19, CFAP20DC, SAP18, KBTBD4, STARD3NL, GNGT2, CENPM,
CACNG1, SEMA4D, CNTN1, SYNPR, TACR1, PCDHA3, VDR, SAG, WDR72, BORCS5, TRAF7, CALCR, PSD, ZNF43, HSF2BP, YBEY, CD46, XPNPEP1, FAM216A, PTPRO, IL10, DGUOK, EPB41L4B, PRKG2, PAX7,
SDF4, RBM22, SMNDC1, PAXX, CNGB3, C1QTNF6, ENC1, NCOA5, CA3, FUBP3, VAMP2, DUSP7, OPRM1, PRG3, RBM12B, NPHP1, GMPR, PIK3R5, EXOSC10, ZNF628, KRT17, GSPT2, TMEM131L, MED1, SRSF3,
DONSON, TSLP, GPD2, KCTD16, AFF4, NFRKB, FAT3, FZD10, RTL1, RNASE9, FAM169A, MRTFA, QRICH2, GABRR2, GALNT5, OR1Q1, ITGA11, CD79B, AFM, BCL10, PCDHA1, RUNX2, FBXO25, LIMS2, ZFR2,
BLOC1S2, DOK2, GALR2, HOXC11, LRRC15, BPIFB3, TMEFF2, HSD17B6, FAM76A, LZTS3, SEMA4B, FAM120C, ESR1, LSM12, GFRA3, GPS1, PRMT1, RASAL1, MECP2, RDH16, ZDHHC17, GGCX, ABI2, VCPKMT, CHMP1B,
SETD1A, TRPV1, CCNC, CHSY1, GPC5, NDC1, FUT7, BIRC6, MRGPRE, SCN2A, NR5A1, PPP6C, PTP4A1, NEIL1, PCDHA9, CDH10, OR6N1, OBI1, EMD, ASB7, TRIM50, TCF3, SLCO4C1, SREK1, SPRN,
FBXO10, NXPH1, HDGFL3, ZNF512B, YLPM1, KAT7, ZNF804B, KIDINS220, ANAPC7, ZNF846, ARNT2, ASF1A, CTNS, GRB2, AK2, PNMA5, FOXJ2, METTL27, AVPR1A, RPTOR, RHOV, TPO, LNPK, SMARCA4, HPCAL4,
ICA1L, BRD1, DENND3, CDH13, RERG, PRRC2B, TFR2, RASGEF1A, NEIL2, HMMR, PNRC1, SSBP4, GRM7, P4HTM, CDCA4, TMPRSS7, DENND1A, CALCB, CRB1, JCAD, FBXW11, ADAM17, PHKA1, PCDHA4, GPR17,
RTKN2, SLC1A4, PIAS4, TOR2A, UBE2E3, PGAM5, KCND1, PCNP, TET2, MOSPD3, MMD2, TTC7A, MID2, ZFP57, SMURF2, CEP170, USP21, UNC13A, GPALPP1, INTU, XIAP, LMOD3, ZNF281, SMYD3, TAC3,
ZMYM2, SIRT1, NEUROG3, RPS6KA4, RAB26, SORCS1, TFE3, ULK3, UBE2Q2, MED11, SHOC2, WWP2, TYW3, VAPA, PYCR2, MFSD1, RXFP3, ZNF773, SLC25A14, CCDC51, SPRED3, SNRPD3, AATF, LMLN, SFT2D1,
RAPSN, LIMCH1, NTSR1, C19orf81, BCR, PKIA, VSTM2B, JPT1, IPO9, C10orf90, ALOXE3, CGA, HUNK, ZBTB1, WRNIP1, RIC3, DHX9, IFT140, KCNJ2, TLL2, ERN2, NR2E1, CGGBP1, AGO2, NSD3,
HMGXB3, ADGRG6, KATNAL1, ZFYVE16, ATP2B4, FNDC9, KEAP1, UBALD1, GRN, MVD, THAP4, TYR, SLC35F4, GPR107, PRKAR2B, HSPA1L, UPF3B, PLXNA3, MRM2, GARNL3, NTSR2, MEOX2, CARTPT, FTMT, NUP205,
HAUS6, NT5C, PPEF1, LRFN3, NR0B1, TWNK, SH3GLB2, OGFOD1, USP14, KEL, FAM81B, PTPRG, HSPA13, SUSD2, ESYT3, GATA1, ANKRA2, OLFM2, BICD2, SCN4A, AKNAD1, PKMYT1, KCNH7, PTPN20, ASNSD1,
GNAO1, ARL16, PDPK1, FCER2, EPHB6, ERP44, TRIT1, JAG2, TENT5A, PCDHA10, TFAP2C, RTF1, SEMA4F, LOC100505767, AKT1S1, CLCN2, LRRC72, SIM2, ATPAF2, MPZL1, ZSCAN21, SALL1, CCT6A, TDRD1, CLCA4,
ARVCF, CPSF4L, USP27X, PPP1R35, BANK1, NR2C2, SRSF1, MYEF2, SMARCA1, DNAJB7, C15orf40, TANC2, STX6, ZCCHC18, UFL1, STX1A, SPATS2L, NPTX2, MFSD2A, SPOCK3, KISS1R, SLF2, TNFSF15, SETBP1, GALNS,
CD300LD, RAB3GAP1, HPX, ROBO1, MAGOHB, TP53BP1, OSTM1, SPPL3, RNF111, TNFRSF14, FECH, COMMD1, ADH5, TRA2B, RAB2A, ZMYM6, POLR2C, ZNF839, DCP1B, BTNL9, ANKRD27, N4BP1, DPYS, SHISA9, RNPEP,
NOPCHAP1, CRYL1, RPS6KL1, NT5C1B, MRPL50, SLC5A12, TSPAN15, DERA, PALM3, KMT2E, RASGRP2, GABRQ, LRP1B, PJA2
